Disease: dystrophic epidermolysis bullosa, nails only
Species: Homo sapiens
Database: GenCC gene-disease validity submissions
Identifier: MONDO:0015553

Genes (1):
- COL7A1 (collagen type VII alpha 1 chain): supportive (autosomal dominant, Orphanet)
